Ro 04-6790
Homo sapiens, DSigDB

Evidence: ChEMBL activity

Targets (2):
- CYP2C9 (cytochrome P450 family 2 subfamily C member 9): Potency 1995.3 nM; AC50 1995.26 nM
- CYP3A4 (cytochrome P450 family 3 subfamily A member 4): AC50 794.33 nM; Potency 794.3 nM
